Organism: Homo sapiens
Source: Gene Ontology annotations
Aspect: biological process
Evidence codes: IBA biological aspect of ancestor; IDA direct assay; IEA electronic annotation; IMP mutant phenotype; ISS sequence or structural similarity

Genes annotated directly (20):
- BCL10 (BCL10 immune signaling adaptor): involved in, ISS; IEA
- CARD9 (caspase recruitment domain family member 9): involved in, IMP PMID:24231284; IMP PMID:25057046; IMP PMID:25702837; IDA PMID:26488816; 6 more
- CLEC4A (C-type lectin domain family 4 member A): involved in, IBA
- CLEC4C (C-type lectin domain family 4 member C): involved in, IBA
- CLEC4D (C-type lectin domain family 4 member D): involved in, IDA PMID:23911656; IBA; IEA
- CLEC4E (C-type lectin domain family 4 member E): involved in, ISS; IBA; IEA
- CLEC6A (C-type lectin domain containing 6A): involved in, ISS; ISS (occurs in macrophage); IBA; IEA
- CLEC7A (C-type lectin domain containing 7A): involved in, ISS; ISS (occurs in dendritic cell; part of response to yeast)
- CX3CR1 (C-X3-C motif chemokine receptor 1): involved in, IMP PMID:29326275; ISS; IEA
- DCD (dermcidin): involved in, IDA in interaction with taxon 5476 PMID:15670776
- DEFB106A (defensin beta 106A): involved in, IDA in interaction with taxon 237561 PMID:24189797
- DEFB114 (defensin beta 114): involved in, IMP in interaction with taxon 237561 PMID:23482568
- DEFB119 (defensin beta 119): involved in, IDA in interaction with taxon 237561 PMID:24449502
- DEFB136 (defensin beta 136): involved in, IDA PMID:34481960; IBA
- DEFB4A (defensin beta 4A): involved in, IDA PMID:30050988
- GAPDH (glyceraldehyde-3-phosphate dehydrogenase): involved in, IDA in interaction with taxon 237561 PMID:22832495
- MYO1F (myosin IF): involved in, IDA PMID:34301894
- PLCG2 (phospholipase C gamma 2): involved in, ISS (occurs in macrophage); IEA
- RARRES2 (retinoic acid receptor responder 2): involved in, IMP in interaction with taxon 5476 PMID:23527010
- RNASE8 (ribonuclease A family member 8): involved in, IDA in interaction with taxon 5476 PMID:16940129

GO term: antifungal innate immune response
An defense response against a fungus mediated through an innate immune response. An innate immune response is mediated by germline encoded components that directly recognize components of potential pathogens.
Identifier: GO:0061760
Parent terms: is a innate immune response; is a defense response to fungus
